Organism: Homo sapiens
Source: miEAA, miRPathDB GO Biological process mature

microRNAs (29):
- hsa-miR-144-3p
- hsa-miR-206
- hsa-miR-451a
- hsa-miR-200c-3p
- hsa-miR-199a-5p
- hsa-miR-203a-3p
- hsa-miR-205-5p
- hsa-miR-29a-3p
- hsa-miR-29b-3p
- hsa-miR-574-3p
- hsa-miR-503-5p
- hsa-miR-184
- hsa-miR-153-3p
- hsa-miR-148a-3p
- hsa-miR-429
- hsa-miR-324-3p
- hsa-miR-744-5p
- hsa-miR-140-5p
- hsa-miR-21-5p
- hsa-miR-448
- hsa-miR-101-3p
- hsa-miR-125a-5p
- hsa-miR-212-3p
- hsa-miR-126-3p
- hsa-miR-378a-3p
- hsa-miR-196b-5p
- hsa-miR-145-5p
- hsa-miR-34a-3p
- hsa-miR-33b-5p

microRNA set: branching involved in ureteric bud morphogenesis
